# Exudative retinopathy

Organism: Homo sapiens
Source: Enrichr library DisGeNET
Set type: genes associated with a disease
Resource: https://www.disgenet.org

Genes (13):
TERT, ATM, CTC1, PAX6, FZD4, TINF2, RHO, KDR, CRB1, VEGFA, NDP, RCBTB1, FSHMD1A
